Disease: developmental and epileptic encephalopathy 111
Species: Caenorhabditis elegans
Database: Alliance of Genome Resources disease annotations
Description: A developmental and epileptic encephalopathy that is characterized by early-onset refractory seizures, global developmental delay, hypotonia, impaired gross motor development, impaired intellectual development, and absent speech and that has material basis in homozygous mutation in the DEPDC5 gene on chromosome 22q12.
Identifier: DOID:0051083
Synonyms: DEE111
Parent terms: is a autosomal recessive disease; is a developmental and epileptic encephalopathy
Evidence codes: IEA electronic annotation

Associated genes (1):
- depd-5 (DEP domain-containing protein): implicated via orthology, IEA based on DEPDC5 (Hsa)
